Gene list: Reston ebolavirus second secreted glycoprotein (gene: GP)
Species: Homo sapiens
Database: Enrichr library Virus-Host PPI P-HIPSTer 2020
Set type: human proteins that interact, or are predicted to interact, with a virus or viral protein
Resource: http://phipster.org/

Genes (23):
IGSF6, YWHAB, YWHAQ, SCN3B, CD101, CD4, CTLA4, SMAD3, SFN, SIRPB2, CD7, TRGV3, VPREB3, MPZL3, VCAM1, YWHAH, CD8B, MXRA8, IGSF3, YWHAZ, YWHAE, APP, YWHAG
